Factor: PolE4 (DNA polymerase epsilon subunit 4)
Species: Drosophila melanogaster
Database: GTRD 18.06
Method: at least one ChIP-seq meta-cluster of the factor in the promoter, -1000 to +100 bp from the transcription start site

Bound genes (289):
Adck1 Alg3 Ama AP-1sigma aralar1 Art3 asRNA:CR44512 asRNA:CR45305 asRNA:CR45928 asRNA:CR46005 bark bbg bcd bgcn Boot Brf Btk bves CBP CenG1A CG10338 CG10383 CG10479 CG10628 CG10947
CG1142 CG11597 CG12194 CG12299 CG12316 CG1275 CG12929 CG12935 CG13501 CG13531 CG1354 CG13896 CG13921 CG14100 CG14434 CG14762 CG14965 CG15120 CG15390 CG15747 CG1792 CG17982 CG18549 CG2246 CG2930
CG2993 CG3104 CG31886 CG32115 CG3253 CG32767 CG3358 CG3437 CG3552 CG3609 CG3698 CG3776 CG4049 CG42613 CG42699 CG4294 CG43293 CG43658 CG4496 CG4586 CG4820 CG4829 CG5098 CG5131 CG5335
CG5541 CG5757 CG5805 CG5946 CG6345 CG6592 CG6785 CG6966 CG7130 CG7656 CG7737 CG7943 CG8079 CG8132 CG8320 CG8908 CG9004 CHMP2B Chro conv cpo Cyp6u1 D19B dnc Dph4
Dref DUBAI Dus3 E23 eEF1alpha1 eEF1gamma eIF1 eIF2Bbeta eIF6 Elp5 EMC6 Ent2 Ets96B FBgn0028336 fok Fur1 GCS2beta GluProRS goe Gs2 Hexo2 HmgZ Hmt4-20 hpo Hr96
Hsp83 inc InR Ip259 jp l(1)G0320 lace Lk6 lncRNA:CR31044 lncRNA:CR31840 lncRNA:CR42794 lncRNA:CR44092 lncRNA:CR44810 lncRNA:CR44867 lncRNA:CR44895 lncRNA:CR44966 lncRNA:CR45277 lncRNA:CR45593 Lon magu MAPk-Ak2 mask Megf8 MEP-1 MFS10
mir-4981 mir-9378 Mkk4 Mnat9 moody Mpc1 mrj mRpL23 mRpL41 mRpS10 mRpS23 mrt mtd mts mtSSB Mybbp1A Nacalpha ND-ASHI nebu Nelf-E Neos Nup37 nxf4 Oatp30B Obp99b
p53 P5CDh1 Pex11ab ph-p Pi3K21B PIG-F plu Ptpmeg2 px RabGGTa Rack1 Rdh1 Regnase-1 RhoGAP71E Ripalpha Rok RpL10Ab RpL11 RpL13 RpL13A RpL14 RpL17 RpL18 RpL19 RpL22
RpL23 RpL23A RpL24 RpL27A RpL28 RpL29 RpL30 RpL31 RpL32 RpL34b RpL36 RpL36A RpL37-1 RpL37A RpL7 RpLP0 RpS15Aa RpS16 RpS18 RpS19a RpS21 RpS25 RpS26 RpS27 RpS27A
RpS28b RpS4 scaRNA:MeU5-C46 sds22 sea Sema1a Sesn Setd3 Sgf29 sgll sick SkpA SLIRP2 sls snoRNA:M snoRNA:Me18S-C1831 snoRNA:Me28S-A1322 snoRNA:Me28S-A2113 snoRNA:Me28S-A982a snoRNA:Me28S-G2173 snoRNA:Me28S-G3255a snoRNA:Me28S-G980 snoRNA:Me28S-U2134a snoRNA:Me28S-U2134b snoRNA:Or-aca5
snoRNA:Or-CD11a snoRNA:Or-CD11b snoRNA:Or-CD11c snoRNA:Psi18S-920 snoRNA:Psi28S-1175a snoRNA:Psi28S-1232 snoRNA:Psi28S-2444 snoRNA:Psi28S-2648 snoRNA:Psi28S-2949 snoRNA:Psi28S-3327a snoRNA:U49:66Da snoRNA:U49:66Db snRNA:U1:95Ca snRNA:U6:96Ac sp3 Spase22-23 Spec2 Ssl1 sta Stt3A Syx4 tank Tcs5 Tmem18 Toll-7
Top1 TRAM Trmt6 tRNA:Asp-GTC-1-4 Trp1 tzn Ufsp1 Ugalt Uhg4 unc-5 Vha16-5 Vps33B yin yps
